Disease: tyrosinemia type I
Species: Mus musculus
Database: Rat Genome Database disease ontology annotations
Description: A tyrosinemia that has material basis in deficiency of the enzyme fumarylacetoacetate hydrolase resulting in an increase in fumarylacetoacetate which inhibits previous steps in tyrosine degradation leading to an accumulation of tyrosine in the body.
Identifier: DOID:0050726
Synonyms: FAH-RELATED DISORDER; hepatorenal tyrosinemia; hepatorenal tyrosinemias; hereditary tyrosinemia, type I; type I hypertyrosinemia; tyrosinemia type 1
Parent terms: is a tyrosinemia
Evidence codes: IAGP association of genotype and phenotype; IMP mutant phenotype; ISO sequence orthology

Genes annotated directly (1):
- Fah (fumarylacetoacetate hydrolase): IAGP from MouseDO; ISO from OMIM; ISO from ClinVar PMID:10073910; 3 more | treatment, IMP PMID:30368954
